# LYPLAL1

Organism: Homo sapiens
Source: miEAA, NPInter precursor

microRNAs (4):
hsa-mir-107, hsa-mir-206, hsa-mir-30c-1, hsa-mir-6838
